synaptic vesicle lumen acidification
Rattus norvegicus, Gene Ontology annotations

The acidification of the synaptic vesicle lumen via transport of protons into the vesicle. The resulting electrochemical gradient powers neurotransmitter loading.

Identifier: GO:0097401
Synonyms: synaptic vesicle lumen pH reduction; synaptic vesicle proton loading
Parent terms: is a establishment of localization in cell; is a neuron cellular homeostasis; is a proton transmembrane transport; part of synaptic vesicle maturation; part of synaptic vesicle cycle
Aspect: biological process
Evidence codes: IBA biological aspect of ancestor; IEA electronic annotation; ISO sequence orthology

Genes annotated directly (6):
- Atp6v0a1 (ATPase H+ transporting V0 subunit a1): involved in, IBA; ISO
- Atp6v1g1 (ATPase H+ transporting V1 subunit G1): involved in, IBA; IEA; ISO
- Atp6v1g2 (ATPase H+ transporting V1 subunit G2): involved in, IBA; IEA; ISO
- Atp6v1g3 (ATPase H+ transporting V1 subunit G3): involved in, IBA
- Clcn3 (Cl-/H+ antiporter 3): acts upstream of or within, ISO | involved in, IBA; ISO
- Slc17a7 (solute carrier family 17 member 7): acts upstream of or within, ISO

Genes annotated directly: involved in, ISO (9):
Atp6v1f, Atp6v0e2, Atp6ap1, Atp6v1a, Atp6v1e1, Atp6v0c, Atp6v1h, Atp6ap2, Atp6v0d1

Genes annotated directly: involved in, IEA; ISO (5):
- Atp6v0a4 (ATPase H+ transporting V0 subunit a4)
- Atp6v1c1 (ATPase H+ transporting V1 subunit C1)
- Atp6v1b2 (ATPase H+ transporting V1 subunit B2)
- Atp6v1d (ATPase H+ transporting V1 subunit D)
- Atp6v1b1 (ATPase H+ transporting V1 subunit B1)
